microRNA set: AADN04015323.1
Species: Gallus gallus
Database: miEAA, miRBase Chromosomes mature

microRNAs (2):
- gga-miR-1559-3p
- gga-miR-1559-5p
